# Temporomandibular Joint Disorders

Organism: Homo sapiens
Source: Rat Genome Database disease ontology annotations
Evidence codes: EXP inferred from experiment; IAGP association of genotype and phenotype; IEP expression pattern; ISO sequence orthology

A variety of conditions affecting the anatomic and functional characteristics of the temporomandibular joint. Factors contributing to the complexity of temporomandibular diseases are its relation to dentition and mastication and the symptomatic effects in other areas which account for referred pain to the joint and the difficulties in applying traditional diagnostic procedures to temporomandibular joint pathology where tissue is rarely obtained and x-rays are often inadequate or nonspecific. Common diseases are developmental abnormalities, trauma, subluxation, luxation, arthritis, and neoplasia. (From Thoma's Oral Pathology, 6th ed, pp577-600)

Genes annotated directly (12):
- ADAMTS5 (ADAM metallopeptidase with thrombospondin type 1 motif 5): IEP PMID:18830934 | severity, ISO PMID:24316289
- BECN1 (beclin 1): ISO PMID:23386193
- COMT (catechol-O-methyltransferase): EXP from CTD PMID:25218601
- DOCK1 (dedicator of cytokinesis 1): IAGP from ClinVar PMID:25741868
- GRK5 (G protein-coupled receptor kinase 5): IAGP PMID:22074755
- GSTM1 (glutathione S-transferase mu 1): susceptibility, IAGP PMID:21615938
- HIF1A (hypoxia inducible factor 1 subunit alpha): ISO PMID:20171183
- MAP1LC3A (microtubule associated protein 1 light chain 3 alpha): ISO PMID:23386193
- MAP4K3 (mitogen-activated protein kinase kinase kinase kinase 3): ISO PMID:23386193
- MTOR (mechanistic target of rapamycin kinase): ISO PMID:23386193
- MTRR (5-methyltetrahydrofolate-homocysteine methyltransferase reductase): susceptibility, IAGP PMID:21615938
- TNF (tumor necrosis factor): severity, IEP PMID:10800908

Further genes annotated to more specific terms (12):
- EIF2AK3 (eukaryotic translation initiation factor 2 alpha kinase 3)
- CASP12 (caspase 12 (gene/pseudogene))
- ERN1 (endoplasmic reticulum to nucleus signaling 1)
- RPS6 (ribosomal protein S6)
- ATF6 (activating transcription factor 6)
- FAS (Fas cell surface death receptor)
- MAP1LC3B (microtubule associated protein 1 light chain 3 beta)
- DLL4 (delta like canonical Notch ligand 4)
- DDIT3 (DNA damage inducible transcript 3)
- RUNX2 (RUNX family transcription factor 2)
- HSPA5 (heat shock protein family A (Hsp70) member 5)
- FCGR3A (Fc gamma receptor IIIa)

Identifier: DOID:9006281
Synonyms: Temporomandibular Disorder; Temporomandibular Disorders; Temporomandibular Joint Disease; Temporomandibular Joint Diseases; Temporomandibular Joint Disorder; TMJ Disease
Parent terms: is a arthropathy; is a Stomatognathic Diseases; is a Craniomandibular Disorders
Child terms with annotated genes: Temporomandibular Joint Osteoarthritis (11); Temporomandibular Joint Dysfunction Syndrome (1); Temporomandibular Ankylosis (1)
